GO0003723 rna binding
Mus musculus, miEAA, miRWalk GO mature

microRNAs (58):
- mmu-let-7a-5p
- mmu-let-7b-5p
- mmu-let-7c-5p
- mmu-miR-101a-3p
- mmu-miR-101b-3p
- mmu-miR-124-3p
- mmu-miR-125a-5p
- mmu-miR-125b-5p
- mmu-miR-126a-3p
- mmu-miR-126a-5p
- mmu-miR-130a-3p
- mmu-miR-133b-3p
- mmu-miR-134-5p
- mmu-miR-136-5p
- mmu-miR-141-3p
- mmu-miR-148a-3p
- mmu-miR-149-5p
- mmu-miR-155-5p
- mmu-miR-15a-5p
- mmu-miR-17-5p
- mmu-miR-181a-5p
- mmu-miR-181b-5p
- mmu-miR-190a-5p
- mmu-miR-19a-3p
- mmu-miR-19b-3p
- mmu-miR-216a-5p
- mmu-miR-21a-5p
- mmu-miR-223-3p
- mmu-miR-23a-3p
- mmu-miR-23b-3p
- mmu-miR-24-3p
- mmu-miR-26a-5p
- mmu-mir-28a
- mmu-miR-28a-5p
- mmu-miR-297a-5p
- mmu-miR-29a-3p
- mmu-miR-29b-3p
- mmu-miR-29c-3p
- mmu-miR-301b-3p
- mmu-miR-30a-3p
- mmu-miR-30a-5p
- mmu-miR-30e-5p
- mmu-miR-324-3p
- mmu-miR-340-5p
- mmu-miR-34b-5p
- mmu-miR-362-5p
- mmu-miR-375-3p
- mmu-miR-425-5p
- mmu-miR-451a
- mmu-mir-451a
- mmu-miR-483-3p
- mmu-mir-505
- mmu-miR-505-3p
- mmu-miR-541-5p
- mmu-miR-696
- mmu-miR-758-3p
- mmu-miR-7b-5p
- mmu-miR-9-5p
